Regulator: Rbpjl (recombination signal binding protein for immunoglobulin kappa J region-like)
Species: Mus musculus
Database: RegNetwork

Targets (26):
- Cirsr (corepressor of RBPJ and splicing regulator)
- Cr2 (complement receptor 2)
- Crebbp (CREB binding protein)
- Ctbp1 (C-terminal binding protein 1)
- Ctbp2 (C-terminal binding protein 2)
- Ep300 (E1A binding protein p300)
- Fcer2a (Fc receptor, IgE, low affinity II, alpha polypeptide)
- Fgr (FGR proto-oncogene, Src family tyrosine kinase)
- Hdac1 (histone deacetylase 1)
- Hdac2 (histone deacetylase 2)
- Hes1 (hes family bHLH transcription factor 1)
- Hes5 (hes family bHLH transcription factor 5)
- Kat2a (K(lysine) acetyltransferase 2A)
- Kat2b (K(lysine) acetyltransferase 2B)
- Maml1 (mastermind like transcriptional coactivator 1)
- Maml2 (mastermind like transcriptional coactivator 2)
- Maml3 (mastermind like transcriptional coactivator 3)
- Myc (Myc proto-oncogene, bHLH transcription factor)
- Ncor2 (nuclear receptor co-repressor 2)
- Notch1 (notch 1)
- Notch2 (notch 2)
- Notch3 (notch 3)
- Notch4 (notch 4)
- Ptcra (pre T cell antigen receptor alpha)
- Snw1 (SNW domain containing 1)
- Tlx3 (T cell leukemia, homeobox 3)
